Organism: Homo sapiens
Source: miEAA, miRTarBase mature

microRNAs (3):
- hsa-miR-124-3p
- hsa-miR-21-5p
- hsa-miR-877-3p

microRNA set: ECI2
